Organism: Mus musculus
Source: miEAA, GO Annotations mature

microRNAs (1):
- mmu-miR-155-5p

microRNA set: positive regulation of gliogenesis (GO:0014015)
